NGP
Homo sapiens, Harmonizome dataset DepMap CRISPR Gene Dependency

Neuroblastoma cell line (Cancer Dependency Map)

Link: https://depmap.org/portal/cell_line/ACH-001366
Set type: cell line
Association: gene-cell line associations by sensitivity of cell line to gene knockdown
Measurement: relative cell proliferation

Genes (586):
MORN3, OASL, HCAR3, ACACB, CFAP251, OGFOD2, HCAR2, VPS37B, HIP1R, P2RX7, KDM2B, BEST3, BCL7A, FHIP2A, PITPNM2, ZMYND19, KCNMB4, MYL5, HCAR1, SLC16A7, SCG2, TMEM120B, P2RX4, CCDC62, HPD,
MPHOSPH9, SOX11, FGF14, MYT1, GASK1B, RSAD2, LRRC43, ADM, RILPL2, VSNL1, FOXN4, CAMKK2, RHOB, RNF34, DIABLO, B3GNT4, GTPBP2, FRMD6, MMP17, ZFPM2, MKLN1, CLIP1, MPV17, MS4A5, TMEM214,
ST7L, QPCT, SCFD2, TFDP2, ALDH5A1, CALCB, PINK1, TNFRSF1B, CACNB2, SCN10A, CDK2AP1, GPR137B, LVRN, C19orf47, ITGB2, ATCAY, BICRA, MSI1, MRAS, MYCN, PSMD9, SLC25A34, LIPG, AICDA, PHF21A,
SYT7, SULT4A1, GPR88, STAC, SLC35E3, SLC17A9, NID1, TRMT61B, UBE2E1, CCK, CAMK2N1, BCAS3, ACSL5, RIMBP3, PLPP2, DEAF1, BOLL, EIF1B, CCSAP, TSPAN31, DAPK2, ZNF280C, SPNS2, PTPRB, NME3,
ISL1, PRODH2, ASCL1, ARFGEF2, GOLGA2, PRR19, TNRC6A, TUBB3, IGSF9, SMYD4, OR2T27, RMC1, NPL, PCDH7, HPS6, KIAA0586, AVIL, NAGLU, AFAP1L2, MTRFR, RNF207, OR2T10, OCLN, MAP3K20, NPHS1,
XTBD1, ALK, HSPB9, SLC22A13, VAT1, ME2, RAB13, CYRIA, CCDC117, COA8, PRNP, F2, STAT5A, CLDN5, LRRC15, EIF4E3, SBF2, HNRNPDL, MON2, IFT172, DPEP2, AP1S3, LAMA3, PDHB, TTYH2,
LUZP2, FLYWCH1, PID1, LRRC57, OR9A2, PLBD2, CYP27B1, GAS2, PXMP2, POLH, ALLC, ACVR2B, METTL23, AADACL3, PPL, SRARP, TMEM106A, TUBA1A, TPP1, SMPD2, ROCK2, KLC3, DTNBP1, SLC2A4RG, MYF5,
SLC35D1, REX1BD, TNRC6C, NDUFV3, PUS1, SAPCD1, EFCAB11, ZACN, TXNDC11, LTN1, FBRSL1, SETD1B, CNTN6, IQSEC3, SMDT1, ZNF384, PTCHD1, IL31, ZSCAN20, METTL25, NAPSA, LRRC10, ITGA9, NT5C, ABLIM2,
SGPP1, MYO1C, SGPL1, DAGLB, DPY19L1, EPB41L4B, IRX3, VAT1L, LUZP1, CDC42EP3, ACADS, CREB1, SARAF, EEF1AKMT3, NRAP, ASPSCR1, BAG3, ANKDD1A, LRRC3B, VCF2, EIF4G3, MBD3, SVIP, DUOXA2, LYZ,
USP47, TM6SF1, ZNF277, CDKN2C, PTPRU, EML5, CIROZ, MEAK7, RASIP1, SHPK, ADGRD1, RPUSD3, TCF25, TBX4, PRLHR, OBSL1, RSRC2, UCN, GMEB1, GLYATL3, ACTA1, SH3BP5L, CDO1, SCAND1, CELF1,
PDHA1, PCDHB2, ZFR, ANKRD27, FAM76B, MARCHF9, ARHGAP22, SATB1, GALM, LKAAEAR1, RHOF, IRAK2, OR2M7, ENTREP3, CABLES2, NFX1, UNC79, RORB, BBC3, RHOD, RGS10, TMEM184B, GLA, EPC2, PUM2,
PCDHGA10, RYR2, MIEN1, SUGP2, PGCKA1, HOMER2, GLI1, WNK4, TDRD3, IL4I1, GNG3, GSPT2, CEP135, FASTKD3, OR1F1, DIP2B, UNC45A, METTL25B, AP3S1, DLAT, PRICKLE1, SERPINA6, LRRC75A, MAZ, PRMT2,
ZNF428, B4GALT7, FBXO42, PCDHAC2, HNRNPR, APOL5, AK7, SLC35F3, SLC26A1, TTN, ULK1, DCST1, DUOX1, GDPD1, LRP8, NPPC, KIAA1328, TSNARE1, EMSY, TMEM201, SLC16A8, ATP1A3, ZBTB22, WDTC1, TRMT13,
TAFA5, DPP9, DESI1, CHAC1, SLC25A39, TULP1, UBXN6, PNRC1, CENPX, KIF13A, ADAMTSL1, HAPLN1, DLK2, H2BC26, EID1, GPR179, VKORC1L1, FBXW8, ANO5, RIT1, BMPR1B, PRX, ABHD8, OAZ1, FBXL2,
NBEAL1, SDF2L1, DDX19A, ACOT11, SERINC4, DUSP13B, ELL3, EDARADD, FIGNL1, CEP43, DAW1, DRC4, PRDM7, BTBD18, CLPB, PSPC1, PAQR3, OR2T2, MKS1, PEX5L, ZNF688, KLK11, KIF19, PACC1, PPP1R37,
FCRL3, SLC60A1, PCM1, UBE2Q1, SYNGR4, TSPOAP1, CELF4, FEZF2, LIMD2, HOXD4, MAP7D3, GREM1, PPIP5K1, FAM111B, CCDC43, MFSD11, STRC, CLCN7, USP3, C16orf89, MKKS, ZBTB12, PPP2R5C, EMC10, GFUS,
OR2T29, PCMTD2, MKRN1, ZNF695, SYCE3, UQCC6, PCDHGC3, HSPA14, ARV1, TRIM61, ARHGDIA, C2, CTHRC1, TATDN2, SLC29A3, KCTD15, TAFA4, DNAJC4, CTDSP2, CIMIP2C, HTR6, ZBTB7C, REV1, SPMAP2, AOC2,
AKR1D1, HNRNPLL, C8orf33, PCED1B, MPZL1, CMTM8, TAAR8, SLC30A9, AAAS, DYNLT4, TLCD2, MAP3K11, HACL1, PARL, PADI4, CA5B, IRS2, RGS18, TXLNA, NOX4, KBTBD11, LDB1, APOC1, COA3, SLC38A7,
KIF2C, MAIP1, WDR81, GALNT15, OR2F2, TYRO3, GALNT2, ZNF750, MAP1B, PPM1D, TYRP1, HIGD2A, TAS2R38, RGMA, DSG2, ARRDC1, COL6A3, SP2, SERPINF1, VTI1A, YPEL1, PCYT1B, KLHL2, NPM2, SLC17A2,
ZBED4, TENT4B, DCDC2B, SCRN2, RTN3, BRCA2, DRGX, TOP3B, TMCO4, ATF6, USP30, IL9, SCO1, NETO1, TPGS1, C1D, SLC25A51, SLX9, OR2C3, MCRIP2, MINDY2, ZMIZ1, MFSD1, CACNB3, VWCE,
FBXO36, PLPPR3, ATP23, DDHD2, SIGLEC11, SCG5, FAM199X, GLDC, NPEPPS, LIN28B, SLC6A6, BRI3BP, OR2D2, SLC51B, CEACAM21, DTWD2, NWD1, RMND5A, DPPA2, BHLHA9, CAMKMT, PTGR3, PTPN18, RCOR2, NAA38,
COX7A2L, TMEM14C, UBQLN1, ANAPC13, AP3B2, PANX1, MOK, SGTA, C11orf91, TRIM9, CIB4, ZFP1, RMI2, MACROH2A1, PCDHGA8, FRMPD1, KRTAP4-3, NFE2, TMEM132B, SCN11A, DCAF17, PHF2, TRIM58, UNC5CL, FRMD3,
SERTAD1, CEP131, SFRP2, C1orf226, H3C1, ATP4A, SH2B1, CBY2, NFIB, SMCHD1, WRAP73, ZIC5, GPRIN2, SERINC3, CLSTN2, ALDH18A1, CPT2, ZNF462, IL6R, SYT3, HOXA11, SMUG1, PCGF3, UBE2O, TGFB3,
TUBA8, COX16, PCDHGB2, APLN, BBS1, IL17RE, BTRC, XDH, NEUROD1, NOCT, PGF
